lateral part of r8B
Mus musculus (genes given as human orthologs), Harmonizome dataset Allen Brain Atlas Adult Mouse Brain Tissue Gene Expression Profiles

Set type: tissue
Association: gene-tissue associations by differential expression of gene across tissues
Measurement: gene expression by in situ hybridization

High expression (892):
BTBD6, ZP2, TSTD1, SCN9A, C2CD4A, MRPL33, NFE2L1, DNAI7, GP9, GPHA2, STOX1, MS4A6A, PSPN, PRKAB1, FAM90A1, TWNK, CLN8, DHX37, AMPH, TRIM35, COQ5, DOK4, NDUFV2, REEP1, WNT2B,
COPS9, NAIF1, WDFY4, TMCO5A, AXIN1, NOP9, ADGRE1, SNURF, TPI1, MSGN1, ENGASE, TSC22D1, ZNF559-ZNF177, RGS19, DDIT4, PAK4, TIGD4, CADPS, ASB11, AASS, SNX8, E2F6, MRPL30, SLC6A14, MOB3C,
SLC16A6, SLC25A5, C8orf74, SYCP3, KLC2, FBXO44, HMX1, CMAS, OLA1, XIAP, NOD2, SAR1B, TAS2R16, OR13G1, MAP7D1, NACA, DHRS7, SPDL1, KHK, CDC34, PARP16, ZNF362, IRGM, SETBP1, MTDH,
PHKG1, ZFP69, KGD4, SGF29, WDR89, KCNA7, JUNB, GDI2, RASSF5, ACBD3, FGF20, SLC9A6, ANGPTL6, SCAND1, GPR183, MOAP1, STMN3, NRCAM, PPHLN1, KDM5D, GPR157, MFSD6, FOXR1, SRMS, CHP1,
KRT28, ZIK1, WNT10B, LILRB4, GPAT4, DDX60, RAB32, HYCC2, ETHE1, ACRBP, NFX1, SMYD4, KIF26B, PAK2, EXOSC1, DHDDS, RPL14, METTL24, PAQR7, SLC9A8, ATP6V1E1, POLR3A, SART3, CYTH1, SPRYD3,
TIPRL, TUFM, CDC42BPB, PCYT1B, TUT1, VTA1, ZMPSTE24, DNAJC21, SCOC, PRAF2, ABTB2, PSMC1, MARF1, REEP6, SCFD1, CDCA4, ASIC5, MEFV, DCN, PIGX, BCKDK, PEX6, PFKM, NFE2L2, ASPNAT,
AANAT, DOCK8, TRMT10A, RDH16, SMG8, ACTA1, RGSL1, ZNF329, SIGLEC9, ZNF618, DPYSL4, PSMD11, WNT4, BICDL1, FCGBP, OAS3, RPL35A, GGT6, EIF4B, JAK3, HERC6, GTF3A, SNAPIN, KCNG1, ABCA7,
PLEKHS1, MAPK12, ASB9, PTPRT, MALL, ADCYAP1R1, DRC3, SLC38A1, C12orf43, HAPLN1, TIMM13, IKBKB, GPR108, LSP1, ATG14, ATP6AP2, PRELID3A, ST3GAL3, WDR72, PRSS42P, ATP6V0B, VPS37A, TIRAP, ATP4A, ZZZ3,
ANAPC2, POC1B, UFC1, DHX9, PRRX2, ARHGEF37, STOML2, CPLX1, NCAPD2, CCDC34, TBX15, MRPS18A, SLC15A5, RBM38, TMEM252, ELOC, TRDN, SPACA4, TMED5, CNTNAP2, SAXO4, ATP6AP1, THTPA, MTF1, HMGXB3,
TMC3, SIAH3, SUMO1, TBC1D15, CCT4, DHRS1, AHSG, ARL5B, FSD1, GNA14, ING1, MYL6, SYAP1, CDC50A, VEPH1, SLC35F6, IL18RAP, NTF4, RIC8A, AKAP11, METTL14, ANKRD33, SHH, TAS2R1, WDR27,
ARF4, RAP2C, MYB, BORCS8, TSSK1B, TNNT2, UBE3C, WDR31, TMEM117, CNIH1, BCL6B, PILRB, TCF25, FEZ2, CCS, KLHL24, SLC11A2, MCC, LAMP1, SURF1, HLA-A, AEN, ELOF1, HAO1, WDTC1,
RCC1L, PTER, VSNL1, LUM, USP5, SMPX, NSG1, PLG, CDC20, SLC4A8, SMURF1, STAB2, SEZ6L2, SLC2A3, OR4C3, ECM1, TNFRSF21, CPLANE2, SLC25A12, CAPN3, LRRIQ3, NR1D1, GPX7, AKR1C3, DNMT3A,
RPL13A, APBB1, ETNK1, SLC35B3, C1orf74, MRPS7, ANKIB1, SLC20A1, DNAJB14, ZFP1, RTKN, TSC22D4, H3C8, ST8SIA4, MYBL2, PHLDA1, SLC18A1, WDR70, ZBTB18, TRIP4, HILPDA, KLF1, GABARAP, PJA1, F11,
KLC1, CBX8, HSPD1, LCOR, PYGO2, SLC5A1, TYMS, CDKN2D, CDCP2, LYZL6, NEU2, MYC, DLX2, ZNHIT1, TAT, GRIN3B, CYP2R1, FSHB, DTX3, PPP2R3C, COL2A1, DCAF8, LNPEP, UBE2N, SEMA4A,
APLF, GFAP, HSPA14, S1PR4, VPS35L, DND1, ZNF2, RPAP1, DKK4, GJD2, F2RL3, PKD1L3, HDLBP, AGAP1, DUS1L, KRT73, TAS2R60, CBY2, ISG15, CFAP298, DIPK1A, STAMBPL1, FBXO46, STX8, TMEM150C,
BSG, ITGB1BP2, APLNR, RHOV, TAP1, VNN1, FARS2, EVA1A, PDRG1, KRT4, HECTD2, SULT4A1, COMMD9, DNAJC8, TMEM25, WDR5B, SAT2, PRKAR1A, ARHGEF1, MT-ND3, VCP, COXFA4, TNFRSF11B, LOC100505478, FNDC11,
BFSP1, SAMD3, SLC25A22, FTO, CBY3, MAP4K5, PTK7, IL12RB1, FOLR2, MBOAT1, FRMD4B, ZNF358, ALMS1, GTF3C6, CD302, SLC27A4, ANKRD46, PPIA, TAL2, HOXC6, RIC3, GHSR, PELO, AGPAT4, FANCE,
TMEM267, SOX21, FAM163A, TUBB4A, TOP2A, VEGFD, NUDCD2, MUL1, SPOUT1, ARHGEF10, CENPF, COX5A, GBE1, PIK3CA, BCAS2, SNAP91, SLBP, ZFAND2B, RPS11, GAS1, ARHGDIG, FASN, OCIAD1, PMEL, METTL6,
TFB1M, CLTA, DBP, SPICE1, LGALS9B, OR4M1, PAQR3, RBCK1, PFDN2, GALNT4, RBIS, RAB11FIP5, EEF1E1, EIPR1, FBRS, MRFAP1, SGCB, ANKAR, NOX3, MAPRE3, ATOX1, TM9SF2, TRIM28, TXLNG, TAPBP,
REN, TAF1D, ENY2, CCR6, OSTF1, CYP1B1, GBA1, MLXIPL, RELB, CRYGS, CLTB, PURG, DPYSL2, TMTC2, EPB41L5, ADGRG3, GNG3, FSIP2, GHITM, HSD17B7, ODF2L, CDS2, APOBEC4, RDX, BRD8,
TVP23A, EPHX3, NR1H3, PTTG1, SLC12A8, SLC6A15, ALG9, UTF1, SUCLA2, VILL, ACTG2, IL17F, SLC44A3, CPXCR1, RPP14, STN1, CIB3, UBR4, NRG4, RCL1, TTC9C, JUN, BBS7, AIRE, MC3R,
COMMD1, HEXIM1, URB2, STK11, MMP19, APOA5, MS4A13, SFRP2, LMNB1, TRAK1, POU2F3, MOSPD3, SLC35B4, DBH, RAB2A, FMN1, KLF7, ERBIN, SRPRB, EPGN, ZNF24, ATP5PF, LAMA1, MYO1G, CHCHD2,
SPNS3, ATP4B, PSMC6, MRE11, GUSB, SLC10A5, FAM89A, DRG1, GFI1, ATP5PB, ABCD4, COL14A1, SPATA16, ATXN7L3, SYT15, CDK2AP1, RSPO3, BIK, ACAD9, NFXL1, PIK3CG, PRPF18, MRPS21, CRYGB, FJX1,
DPT, HTR7, ACR, CCM2, ZNF208, GMFB, PAX9, SYT13, GPHB5, C1QL4, SVIP, PARVB, MMP3, PSMD13, LRRC14, DNAJB4, HCRTR1, CCNE2, KCTD5, LRSAM1, MMP9, ZBTB21, DCK, LSM3, OR13A1,
PRUNE2, IZUMO3, RAB13, QRICH2, ASPG, COIL, SCPEP1, DMRTA1, SLC33A2, VAMP5, PAPOLA, PNPO, ZNF800, PRSS41, BEST2, GPN3, KIFC1, LIPE, AKAP12, PHACTR3, DPP6, CASP8AP2, ACTR1A, KLRG2, CCDC83,
TRIM36, FBXO17, LRRN4, PRMT3, CABP4, SMIM20, ERI2, MRPS18B, FAM149B1, RNF208, CPTP, GSDME, SMG6, SNF8, NAE1, CXCL10, PSMB1, VARS1, SDR39U1, POU4F1, PDE8A, CMTM3, NXNL2, AGFG2, DNAJC6,
LRRC72, DDT, CSNK2B, PCSK9, GLT1D1, MOSPD1, CYP2U1, CABP7, RERE, GFI1B, RBMS1, GSDMD, BCAS3, SMG9, RPL7A, C16orf86, MNS1, TAS1R3, SYCN, ITPKC, CASKIN2, TMEM230, MEN1, SIGMAR1, G0S2,
DET1, NDUFV3, PCDHB2, ASB6, KCNA10, TNNT3, PGC, PIK3R3, CNTNAP4, KATNIP, TIGAR, UBE4B, KAT5, DNAJB12, GDAP2, LIPI, NDRG4, MANBAL, FADS3, GALNT12, RBM4B, TEX46, PLBD1, CASS4, HMGA1,
NDUFB10, SMIM12, SEPTIN5, TSEN34, MIF, LSM2, FGFRL1, UTS2B, PRKD3, PRR32, IDS, TULP4, NR4A2, PDCD11, RPL27A, NR2E3, LATS1, HIGD2A, CRPPA, SPDYA, NFKBIE, SLC22A15, FKTN, IWS1, HDGF,
MTHFD2, MBP, ACAT2, TEAD4, MYLK4, CAMK2G, RAD54B, DCP2, MAP3K20, WNT8B, FAM169A, SYNRG, C9orf72, NMB, BPIFA3, CIMIP2B, GLS, RUSF1, AUNIP, SHE, SHOC1, DEPTOR, SETD7, CHRNA7, PIGK,
HLCS, CCNDBP1, NRG3, ACSL6, ZDHHC4, BSCL2, ARHGAP35, NPVF, YIF1B, PTPRR, ARF5, SELENOO, FREM2, PLAAT3, SOCS5, ZW10, USP14, ITGAX, C19orf53, ETV3, TMEM231, LAMA3, GPR84, FSAF1, TSACC,
TRIOBP, ADAMDEC1, CCDC185, SHQ1, ST8SIA1, CRH, RABGAP1, C6orf136, NDUFAF1, CRP, GGT1, TNFAIP6, CCNA1, DNAAF2, SLC39A14, STPG3, GLB1L, VWA2, CST7, TLK2, ALDOA, HPS3, NRAP, UBE2Q2, SBNO1,
UQCRC1, AARS1, C3, THADA, IDH3G, ECSCR, PTCD2, CCR4, BID, CENPK, HOXC4, ATXN10, PDZK1IP1, UPK2, PLEKHA1, KARS1, CNTN2, ARHGAP22, PLK3, CHRM2, TKFC, CPE, DCUN1D3, RSAD1, SLC19A2,
SI, SLC25A3, GNG7, MPND, BRS3, MRPS22, APP, RIGI, RGS10, GK2, DCUN1D1, ANXA4, TMEM128, PGP, PTBP3, CETN3, ASTE1, PHOX2A, LIMS1, RTL8C, RNF168, TLR8, TAS2R38, YIPF7, CIDEB,
POU4F3, KCNQ2, USP15, CREB3L3, ARAP3, SOX5, TRAPPC4, ARHGAP21, DDR1, MFAP1, HOXC10, TTBK1, GFUS, PMS1, IDNK, ZNF654, OOSP2, TGFB3, HEATR6, KCNA3, SNX17, TBC1D5, FSTL1, DDIT4L, BLTP3A,
DYNLT2B, ZSWIM9, CYP24A1, MIA2, CUEDC2, UFSP2, CD48, C4orf50, ILRUN, LMO2, GRAP2, PFN2, GNAT3, CCT6A, TXNRD3, MAFG, ABCC6

Low expression (691):
VGLL2 PIGL CCAR2 TJP2 ZNF334 C10orf53 WNT3A WNT2 RNF135 RMI1 SIKE1 OTUD6A CHRNA9 FYCO1 OR56A3 NAA35 CYP2C9 BANP IFITM5 ARHGAP28 ZNF43 WHR1 CHRDL1 CYP21A2 EHD2
EIF4EBP1 ARSI SELPLG DGKZ ELMO2 SLC10A2 SQOR TMEM245 GJC1 PDX1 GPRC5C SLC71A2 PSD2 FXR2 P2RX7 SOX18 PDE5A NXPE4 TEX9 TLX1 CYBA GPR3 KDM5B PGPEP1 ITGB2
DGAT2 MEGF10 CA5A SDCCAG8 CEMIP PCDHA6 ABHD13 FCSK CHP2 SERPINB4 HSD17B4 SLC6A1 RLN1 CCDC158 SRSF7 TEX56P OR10W1 MYT1L SPINK1 C9orf152 ILK KIRREL3 LRRTM1 RP1L1 EPS8L2
FAM110C SMOX RSBN1 VTN SLC17A9 KATNAL1 ARHGEF7 CNTROB MYOG NCF2 OXNAD1 ZNF416 ZBTB22 MAP10 STXBP4 MND1 WTIP GALNT5 SDHAF3 UGT2A1 ZP1 TNNC1 DUSP23 OR2T1 CHMP6
KLF4 CPSF7 TAFA3 HMG20A POMGNT1 ITGB8 PLD4 IFFO2 RGS13 ESAM IL38 DNASE1L3 NKAIN4 VSIG2 TUBGCP5 KLK10 PTHLH ZNF12 ZKSCAN2 KAT2A ATP13A1 ASRGL1 FADD FBXO4 CCIN
POLR2K CLNK P2RX1 FAM47A CD44 NOP2 RNF141 DHX16 EGFR HSPG2 EFCAB5 GABRA1 IFRD2 SDHC TMEM68 TBC1D10A RBM45 NEMP2 ABL1 CD300A SIX6 ECT2 TECRL RHPN1 ESPNL
ARHGEF6 ITGB7 HACL2 CHRAC1 TVP23B ADNP2 HGF SIX5 VASH1 PTPN6 NPHS2 UBL4B RNASE12 UNC13B CTSC MTMR4 RELL1 SNAI1 ACVRL1 OSBPL11 KCNJ9 NOS2 PAX3 NFKBIL1 BMP2
F2RL1 CNOT9 PPARA OAF ZSCAN5B API5 RTN4 SNX24 DOCK5 UBP1 DHRS7B YTHDF3 SPMAP1 ANGPTL7 GNB4 TSKU WFIKKN2 APBB1IP EGFL7 SVBP PRPF6 ACAD10 CHD3 SRSF6 SPG21
KIF27 DIS3L2 AMOTL2 ATP6V0A2 TRPV4 MVP MYNN PCDHGA8 BGN SIRAL2 MICAL1 A3GALT2 PRSS57 CERS3 LACC1 SESN2 DNAAF3 SASH3 TMEM108 XRCC2 PPFIBP1 UGGT2 SETDB1 ASTL ACOX1
TFCP2L1 SERTM1 DSG1 TREM2 TMEM63C PCK1 SAXO5 SLC6A20 NME6 SLC22A1 ART1 NUDT16L1 VLDLR INPP1 SLC2A2 EXOSC10 SACK1C PLEC RDH10 NHLH2 DDAH1 LOC81691 CLIC1 FBXL7 FAM133B
KANK3 NUCKS1 ELK4 SCIN CABIN1 DCAKD TBC1D20 ZHX2 ZNF189 CIRSR KREMEN1 IFT38 RPGR MFSD2A ARCN1 DMRTB1 PCDHGA1 EIF2AK2 GATC ELP6 TEX38 HIF3A GPR132 ARIH2 NCOA1
MXD4 AFAP1L1 ANKRD42 POFUT3 C1orf54 AGXT SLC26A1 FGF7 COMMD7 SORCS3 MAN1A2 SLMAP LARGE2 KRT79 ARHGEF5 ITPA GARRE1 SLC11A1 TRMT2A SPATA2 CUL2 BCAR3 RNASEL GPR50 SAP130
USP2 MMP14 SOX8 ANO1 CCN5 BCLAF1 ALX4 ZNF91 OPN1LW CTDSP2 BTBD7 MMP25 FBLN2 SP3 PDSS1 RICTOR FAM32A ZNF664 FYN MED21 QSOX2 SENP2 ADGRL3 HNRNPU SLC2A12
RARS2 DNAJC4 COBLL1 AP4E1 UBTD2 OVGP1 HNRNPH1 MACROH2A1 METTL25B MED17 PPAT SAMD14 SETD4 FKBP10 ITPRIPL2 LAMP3 RPL11 CAVIN3 ALDH3A2 HNRNPH3 JAZF1 IL1RN ARID4A NOB1 NAAA
TNRC6B ZNF280B CNOT3 RUMY1 CKAP4 VPS52 RGL1 RMDN2 CLK4 TRIM45 THRAP3 DPEP2 IL20RB CERT1 CACNG1 FOXO3 LNX2 CDPF1 TNFSF13 GIPC1 SPAG5 MPV17L2 MBIP NEURL3 ALDH4A1
LRATD2 NDEL1 C1QA MFAP3 GRIA2 DOCK3 DXO H2BC17 LCN2 DBX2 HEY2 SLC16A11 ZEB2 MAFF SH2B1 HNRNPL SERTAD3 EEF1D KDM3A WNT5B BMP1 LARS1 DCTN1 SOBP PES1
DRD1 LRRC8B RTTN NDUFAF3 CBFA2T2 PCMTD2 C1orf185 ST8SIA6 EPHA6 DNTT PDE10A DPY19L3 RNF24 USH2A HMGN1 GKN1 CKAP2 CCDC28A EIF3C SLC29A3 SENP3 TEKT5 AZI2 FUNDC2 CTC1
NUP214 FERMT2 KIF16B DEUP1 PSMD3 TUT4 ADORA2B USP4 MMP10 CTSF UGT2A2 CUL1 MYOD1 DDX41 DNASE1 CASP8 AIRIM CIMIP5 KMT5B PRKG1 ZNF471 ATF7IP NOTO PCED1B PTPN21
GAPT RETREG2 BNC1 CLPS RHPN2 TRIL CD38 SLC27A1 ITGAM PEX11G CCDC178 DHRS4 FAM220A ZFP36L1 BARHL2 FBXO25 MCL1 RHOU ZSWIM3 MRPL38 LRP1 ITGAV PAWR NAGPA CHD8
TYROBP CAPG ARV1 PLAGL1 RASSF10 PSMD14 ID1 MOV10 PSMC3IP ZFP64 SMARCD1 NOXA1 ALCAM TRPM8 CES3 ZNF428 LZIC FLCN SHTN1 CCL24 RMP64 LAPTM5 TIAL1 CYP7B1 ARL5C
DERL1 MAT2A VPS9D1 ARK2N NSMCE4A EDC4 EEF1G PGLYRP1 PIK3R2 NTF3 NYAP2 PHC1 LMNB2 TRIM6 DCLK2 POLE CDK17 SVEP1 SLC51B DNAH12 ATP5PD TMEM82 TRAIP COCH KPTN
CPOX KCNQ1 KLK5 CDK19 PIGS EFNB1 CXCL14 BANF2 C1QTNF4 DDX3X TRIT1 CDC27 PABIR1 DCTN6 BLK LOXL3 ZNF605 TOX BST1 CSNK2A1 PRND ARGLU1 SBDS NUDT11 PLOD2
SPTBN1 ZNF569 SCYL2 TBC1D8 HOXC9 MYCL RBM10 SMYD5 PITPNM2 MAFB MINDY4 ERLEC1 NWD1 POLA2 ZNF717 GBX1 CHRND CECR2 ATAT1 HSH2D RPL31 PHPT1 SLC16A13 SCLY SUPT5H
SLC46A3 LGR6 ZBTB33 KCNF1 BPTF FLVCR1 COQ9 GPX8 AMHR2 UXS1 CLIP2 MATR3 FPR2 MID1IP1 ZNF239 C1QC FGF17 CDC23 BHLHE40 DDX31 BMPR1A CXCL6 EXOC3L4 S1PR3 SERGEF
CALCRL CLVS1 COLGALT1 MRTO4 TMEM202 KLHL22 FXYD7 PUS10 CHRNB2 RRS1 ADARB2 BLTP1 UTP11 NR2F2 RGS20 MYF6 MPRIP NADK2 CARD11 GRIN2B EFS FGF2 CEP128 INTS14 ADGRA1
SRPX2 PRAP1 METAP2 TRIP11 ITPRID1 SH3PXD2B SEMA4C IGF2 COPG1 KLHL42 C5orf46 DAPK1 LRFN5 ARHGAP1 HSD11B1 LANCL3 AGBL4 SNX9 EXD2 PBX2 NPR2 ANTXR2 PCNX1 OR52H1 MUC6
POGK RHOH ARFGAP3 UBAP2 SMAP2 BARD1 ZNF354C FKBP15 IL10 CPA5 APBA3 RNASE13 LZTR1 PCED1A ABCC4 EVA1C NFKBIZ PPA2 KDELR1 ALAS1 TMEM47 SEC61A1 SSTR1 ZNF697 PLA2G4E
YEATS4 IRAK1BP1 NUP210 LYG2 EFCAB9 PPT1 GTSF1 DZIP3 ZNF426 PIM1 SLC13A5 CD47 GNG5 AGBL5 GDPD4 STX5
